Organism: Homo sapiens
Source: ChEA3 tissue library, endocrine glands
Content: genes co-expressed with the factor in samples of this tissue

Co-expressed genes (300):
FGR TMEM176B SIPA1 EML3 SLC15A3 PPM1M RASAL3 GRK2 SECTM1 CPNE5 ITGB2 TMEM255B GPT GGT5 SERPING1 LGI4 TNFSF12 PPP1R12C BATF2 ACP5 HLA-DPB1 CBFA2T3 APOL3 ABTB1 JAKMIP1
PLEKHA4 ITGB7 KCNAB2 MXD4 CLASRP IL15RA PDE9A CORO1A S1PR4 SLAMF8 AEBP1 HAAO GZMA GSDMD CIMAP1B CCDC9 CD3E SHANK3 SH2D2A TNFRSF1B CLEC5A KCNH8 NCOR2 SFTPD TLE5
CES1 EVL ARHGAP30 PARP10 MAP3K11 TCIRG1 ITGB4 ARID5A HDAC10 GZMH RNF112 HYI SPEF1 ZNF513 ARHGEF1 RASL10A IGLV8-61 PCOLCE HLA-F HLA-DMA HLA-DPA1 NAPSB CPXM2 ZAP70 TMEM176A
SERPINF1 UBA7 VPS9D1 RPS16 HCLS1 MAP4K1 CD2 RP11-1094M14.8 TNS2 XPNPEP2 CCR5 TRAV8-6 PLCH2 IL18RAP HLA-DQB1 CHI3L2 HLA-DRA CD7 IFFO1 FKBP8 ZNF76 C1QTNF1 HTRA1 CD8A PDE2A
ARRDC2 RPL28 LSP1 IL2RG PTGDS RP11-578F21.6 ZNF775 CCDC61 ENGASE ARPC4-TTLL3 TRBV9 APOBR TYMP PROC MIB2 PDCD1 CD81 CLEC10A SFRP4 REM1 DSCAML1 ALDH3A1 ATP2A3 CD14 CARD11
HCK ZNF467 CEP131 PNPLA7 GZMK GLI1 STAT5A TRBV20-1 SUSD2 IL17RC HYAL2 DYRK1B RASGEF1C PTPRA EBF3 TMEM59 CXCR3 CXCL13 PLXND1 HERC6 SERPINB1 CFI TBC1D10C PHYHIP ARHGAP45
RNPEPL1 CIRBP ARAP1 ABCA7 CTSS CD3D ASGR2 MYO18A MGP KLRB1 ABCC8 KIAA1755 THPO ANO8 APOBEC3H EHBP1L1 PCGF2 GPSM3 PARD6A DERL3 PHLDB1 SIT1 CD74 MNDA AGAP2
UNC5B RAP1A TRGC2 TRBC1 RGS7 HLA-DMB TSKS TDRD10 HLA-DOB TRBV2 IL2RB ADAM15 LTB RTP5 GIMAP6 FPR3 SPTBN4 STING1 ROBO4 ANGPTL8 TRGV10 HLA-DRB1 NHERF2 MBD2 SPATA9
PPP1R35 YBX3 HNRNPDL MVP TRBV4-1 ADAMTS10 INO80E C1R SLC27A3 HSPA12B IL27 AURKC SEMA3G CCR2 LCK TRAV41 C3AR1 SERPINF2 NYAP1 IGKV2-24 VIP RP11-296A16.1 TMEM151A TRAV21 CD247
TAP1 DBX2 AMPD1 TRBV18 CES1P1 TRAV16 TRAV12-1 S100A9 HS3ST6 SH2D4B CXorf65 OLFML2B MYL2 CTD-2026G22.1 IGHG3 MMP27 TRBC2 ZDHHC1 SLC6A12 RP3-369A17.6 RIBC1 GOLGA8VP RP5-874C20.8 PABPN1 CXCL9
CYP3A7-CYP3A51P TNNT1 ART5 TNNT3 SLN LOC102724594 EVA1C TMEM43 CD1D IGHM TRBV3-1 KAT8 NAPRT CATSPER3 NSMCE4A TRDN XAB2 ASIP MYO1F MSL3 IGHV1-18 TRAV29DV5 TRBV6-2 CROCC SLC49A3
LEMD2 TRAV38-2DV8 CTSZ DENND6B APOL1 IGLV1-47 CXXC1 CTC-260E6.2 FCN3 NUPR1 CSF1R MAP3K6 CRHR2 TRBV19 TRAV2 IL10RA TRIP10 OPN4 RIN3 CTSK WNT6 TRGC1 CAMK1 WDR38 IGHD

Transcription factor: SPI1 (Spi-1 proto-oncogene)
